mks
Homo sapiens, Harmonizome dataset GeneRIF Biological Term Annotations

Set type: biological term
Association: gene-biological term associations from literature-supported statements describing functions of genes
Measurement: association by literature curation

Genes (19):
- CEP290 (centrosomal protein 290)
- MYH9 (myosin heavy chain 9)
- BCL2L1 (BCL2 like 1)
- CEP164 (centrosomal protein 164)
- CXCL12 (C-X-C motif chemokine ligand 12)
- LOX (lysyl oxidase)
- EXOC4 (exocyst complex component 4)
- TMEM231 (transmembrane protein 231)
- TMEM67 (transmembrane protein 67)
- GATA1 (GATA binding protein 1)
- ARL13B (ARF like GTPase 13B)
- AKT1 (AKT serine/threonine kinase 1)
- PDE6D (phosphodiesterase 6D)
- CPLANE1 (ciliogenesis and planar polarity effector complex subunit 1)
- DDR1 (discoidin domain receptor tyrosine kinase 1)
- MKS1 (MKS transition zone complex subunit 1)
- AURKB (aurora kinase B)
- INPP5E (inositol polyphosphate-5-phosphatase E)
- EVC2 (EvC ciliary complex subunit 2)
